# MP:0010465 aberrant origin of the right subclavian artery

Organism: Mus musculus
Source: Enrichr library MGI Mammalian Phenotype 2017
Set type: genes associated with a phenotype

Genes (10):
Fbln1, Tbx1, Cited2, Ednra, Aldh1a2, Ece1, Fgf15, Tgfb2, Vangl2, Plxnd1
